Organism: Homo sapiens
Source: miEAA, miRPathDB GO Molecular function mature

microRNAs (7):
- hsa-miR-125b-1-3p
- hsa-miR-146a-5p
- hsa-miR-199a-5p
- hsa-miR-205-5p
- hsa-miR-223-3p
- hsa-miR-335-5p
- hsa-miR-376c-3p

microRNA set: signaling receptor activity
